Organism: Aspergillus nidulans FGSC A4
Source: Gene Ontology annotations
Aspect: biological process
Evidence codes: IEA electronic annotation

Genes annotated directly (3):
- ANIA_05669 (3-oxoacid CoA-transferase): involved in, IEA
- ANIA_09394 (3-oxoacid CoA-transferase): involved in, IEA
- ANIA_10495 (3-oxoacid CoA-transferase): involved in, IEA

GO term: ketone body catabolic process
The chemical reactions and pathways resulting in the breakdown of ketone bodies, any one of the three substances: acetoacetate, D-3-hydroxybutyrate (beta-hydroxybutyrate) or acetone. Ketone bodies can be used as an energy source as an alternative to glucose. Utilization of ketone bodies in peripheral tissues involves conversion of acetoacetate to acetoacetyl-CoA, which is then converted to two molecules of acetyl-CoA.
Identifier: GO:0046952
Synonyms: ketolysis; ketone body breakdown; ketone body catabolism; ketone body degradation; utilization of ketone bodies
Parent terms: is a small molecule catabolic process; is a fatty acid derivative catabolic process
